reduced brood size (part 1 of 2)
Caenorhabditis elegans, WormBase phenotype annotations

The characteristic number of offspring produced is lower compared to that of control animals.

Identifier: WBPhenotype:0000154
Parent terms: is a brood size variant
Child terms with annotated genes: sleep deprivation-induced brood size reduction enhanced (5); sleep deprivation-induced brood size reduction suppressed (1)

Genes whose perturbation gives this phenotype (1301):
- cgt-2: (RNAi) WBPaper00025177; (RNAi) WBPaper00045573
- sig-7: (RNAi) WBPaper00024497; (RNAi) WBPaper00029258
- H30A04.2: (allele) WBPaper00003907
- erm-1: (RNAi) WBPaper00024497
- ddo-1: (allele) WBPaper00040844
- npl-4.2: (RNAi) WBPaper00024497
- txdc-9: (RNAi) WBPaper00024497
- csn-1: (RNAi) WBPaper00029258
- atn-1: (RNAi) WBPaper00024200; (RNAi) WBPaper00046120
- lin-11: (allele) WBPaper00041660; (RNAi) WBPaper00025177
- disl-2: (allele) WBPaper00050727
- odd-2: (RNAi) WBPaper00027135; (RNAi) WBPaper00029258
- F29B9.11: (RNAi) WBPaper00024497; (RNAi) WBPaper00029258
- par-3: (RNAi) WBPaper00024262
- knl-3: (RNAi) WBPaper00024497; (RNAi) WBPaper00029258
- F17C11.15: (RNAi) WBPaper00024497; (RNAi) WBPaper00039783
- mek-2: (RNAi) WBPaper00024497; (RNAi) WBPaper00029258; (RNAi) WBPaper00024200
- hlb-1: (allele) WBPaper00033002
- eif-2Bgamma: (RNAi) WBPaper00024497; (RNAi) WBPaper00029258
- ncr-1: (allele) WBPaper00031897; (RNAi) WBPaper00027135
- sqt-3: (RNAi) WBPaper00024497
- plk-1: (RNAi) WBPaper00036019
- pcyt-2.2: (RNAi) WBPaper00025177
- clk-7: (allele) WBPaper00036073
- rnp-7: (RNAi) WBPaper00029258
- hinf-1: (RNAi) WBPaper00029258
- mrpl-50: (RNAi) WBPaper00024497
- rab-10: (RNAi) WBPaper00029258; (RNAi) WBPaper00028381
- nhx-2: (RNAi) WBPaper00006186
- cdc-6: (RNAi) WBPaper00024497; (RNAi) WBPaper00029258
- acs-1: (RNAi) WBPaper00039810
- pes-7: (RNAi) WBPaper00024200
- chch-3: (RNAi) WBPaper00038057
- mir-72 (ncRNA): (allele) WBPaper00055896
- lin-53: (RNAi) WBPaper00028381
- E04F6.4: (RNAi) WBPaper00029258
- spo-11: (RNAi) WBPaper00029258
- lipt-1: (RNAi) WBPaper00029258
- pqn-42 (Prion-like-(Q/N-rich)-domain-bearing protein): (allele) WBPaper00055896
- F09E10.13: (RNAi) WBPaper00029258
- K01F9.6: (allele) WBPaper00055896
- ptr-24: (RNAi) WBPaper00027135
- rbx-1: (RNAi) WBPaper00029258
- npr-22: (RNAi) WBPaper00029258
- R144.18: (RNAi) WBPaper00029258
- rps-13: (RNAi) WBPaper00024497
- arx-4: (RNAi) WBPaper00029258
- cmtr-1 (Cap-specific mRNA (nucleoside-2'-O-)-methyltransferase 1): (RNAi) WBPaper00036019
- K08F4.3: (RNAi) WBPaper00024497
- jac-1: (RNAi) WBPaper00024200
- pgm-3: (RNAi) WBPaper00024497
- tif-1A: (RNAi) WBPaper00027135
- elt-6: (RNAi) WBPaper00028381
- syx-7: (RNAi) WBPaper00024497
- tdo-2: (allele) WBPaper00050548
- lpd-6: (RNAi) WBPaper00024497
- F08B1.8: (RNAi) WBPaper00041045
- gld-1: (allele) WBPaper00002113
- ZK177.14: (allele) WBPaper00029006
- pdp-1: (allele) WBPaper00038374
- ubh-1: (allele) WB:WBVar00249566
- garr-1: (RNAi) WBPaper00024497
- mep-1: (RNAi) WBPaper00036019
- top-1 (DNA topoisomerase 1): (RNAi) WBPaper00004689
- mag-1: (RNAi) WBPaper00024497; (RNAi) WBPaper00024200
- rpoa-12: (RNAi) WBPaper00024497; (RNAi) WBPaper00029258
- map-2: (RNAi) WBPaper00024497
- Y52B11A.10: (RNAi) WBPaper00024497
- F17C11.14: (RNAi) WBPaper00024497; (RNAi) WBPaper00039783
- C02C6.16: (allele) WBPaper00002892
- lmn-1: (RNAi) WBPaper00024497; (RNAi) WBPaper00029258
- let-2 (Collagen alpha-2(IV) chain): (RNAi) WBPaper00026635
- gck-4: (RNAi) WBPaper00024200
- mdf-1: (RNAi) WBPaper00003830
- skr-17: (RNAi) WBPaper00029258
- sna-2: (RNAi) WBPaper00024497; (RNAi) WBPaper00036019
- oma-1: (RNAi) WBPaper00005454; (RNAi) WBPaper00037776
- let-858: (RNAi) WBPaper00029258
- teg-4: (RNAi) WBPaper00029258
- K07E1.1: (RNAi) WBPaper00024497
- rnp-2: (allele) WBPaper00054464
- F37C12.14: (RNAi) WBPaper00024497; (RNAi) WBPaper00029258
- mml-1: (RNAi) WBPaper00029258
- maph-1.1: (RNAi) WBPaper00036019
- dtmk-1: (RNAi) WBPaper00029258
- sups-1: (RNAi) WBPaper00029258
- bpr-2: (allele) WBPaper00024241
- raga-1: (allele) WBPaper00036348
- cdc-25.1: (RNAi) WBPaper00035591
- mab-19: (allele) WB:WBVar00000576
- aff-1: (allele) WBPaper00029363
- snpc-1.1: (RNAi) WBPaper00024497
- mrpl-40: (RNAi) WBPaper00029258
- mspn-1: (RNAi) WBPaper00024497
- cpar-1: (RNAi) WBPaper00027135; (RNAi) WBPaper00029258
- F09E10.5: (RNAi) WBPaper00029258
- Y46G5A.t1: (RNAi) WBPaper00029258
- mdt-10 (Mediator of RNA polymerase II transcription subunit 10): (RNAi) WBPaper00029258
- npp-20: (RNAi) WBPaper00024200
- let-413: (RNAi) WBPaper00032467
- spe-15: (RNAi) WBPaper00029258
- ddx-23: (RNAi) WBPaper00029258; (RNAi) WBPaper00036019
- rack-1: (RNAi) WBPaper00024200; (RNAi) WBPaper00034709
- cdc-73: (RNAi) WBPaper00024497
- mir-56: (allele) WBPaper00055896
- sqv-2: (allele) WBPaper00003405
- daf-2: (allele) WBPaper00002149
- itr-1: (allele) WBPaper00040692; (allele) WBPaper00042394
- gld-2: (RNAi) WBPaper00024497; (RNAi) WBPaper00029258
- gsto-1: (RNAi) WBPaper00031042
- rbm-39: (RNAi) WBPaper00029258
- cdt-2: (RNAi) WBPaper00029258
- lem-2: (allele) WBPaper00059881
- cts-1: (RNAi) WBPaper00024497
- ost-1: (RNAi) WBPaper00003285
- eat-20: (allele) WBPaper00003907
- lron-2: (RNAi) WBPaper00029258
- F59G1.4 (LisH domain-containing protein;VQ domain-containing protein): (allele) WB:WBVar00143592
- gls-1: (RNAi) WBPaper00029258
- gsp-2: (RNAi) WBPaper00029258
- hnd-1: (RNAi) WBPaper00028381
- citk-2: (RNAi) WBPaper00024200
- alg-1: (allele) WB:WBVar00249535
- Y43F4B.11 (ncRNA): (RNAi) WBPaper00029258
- kbp-1: (RNAi) WBPaper00029258
- set-1: (RNAi) WBPaper00024497
- gck-1: (RNAi) WBPaper00024200; (RNAi) WBPaper00035301
- unc-78: (RNAi) WBPaper00028381
- unc-86: (allele) WBPaper00000179
- comt-3: (RNAi) WBPaper00025177
- daf-12: (allele) WBPaper00002149; (allele) WBPaper00024451
- rab-5: (RNAi) WBPaper00024200
- cdc-37: (RNAi) WBPaper00029258
- rme-2: (allele) WBPaper00003831; (RNAi) WBPaper00024412; (RNAi) WBPaper00046691
- R08F11.1: (RNAi) WBPaper00024200
- smn-1: (RNAi) WBPaper00024497
- sel-10 (F-box/WD repeat-containing protein sel-10): (allele) WBPaper00001133
- snx-27: (RNAi) WBPaper00024497
- comt-4: (RNAi) WBPaper00025177
- C16A3.11: (RNAi) WBPaper00024497
- D2062.4: (RNAi) WBPaper00024497
- tax-4: (allele) WB:WBVar00095116
- Y57A10A.5 (SPK domain-containing protein): (RNAi) WBPaper00024200
- dhc-1: (RNAi) WBPaper00024200
- C37A2.t1: (RNAi) WBPaper00029258
- F11A10.5: (RNAi) WBPaper00029258
- cox-5B: (RNAi) WBPaper00024497
- mop-25.1: (RNAi) WBPaper00028381
- lag-2: (RNAi) WBPaper00024497
- snrp-200: (allele) WBPaper00059062; (RNAi) WBPaper00029258
- grdn-1 (Girdin homolog): (RNAi) WBPaper00027108
- pfn-1: (RNAi) WBPaper00024200; (RNAi) WBPaper00046691
- pfn-2: (RNAi) WBPaper00026958
- eef-2 (Elongation factor 2): (RNAi) WBPaper00039783
- F53E2.2: (RNAi) WBPaper00024200
- clsp-1: (RNAi) WBPaper00029258
- pezo-1: (allele) WBPaper00059759
- nyn-1 (Zc3h12a-like Ribonuclease NYN domain-containing protein): (RNAi) WBPaper00026635
- Y57G11A.226: (RNAi) WBPaper00024497
- algn-8: (RNAi) WBPaper00024497
- col-84: (RNAi) WBPaper00024497
- ubc-7: (RNAi) WBPaper00036019
- deb-1: (RNAi) WBPaper00056700
- let-502: (allele) WBPaper00004448; (RNAi) WBPaper00027135
- T28F2.2 (Protein LAZ1;Vacuolar protein sorting-associated protein 13D): (RNAi) WBPaper00024497
- dhfr-1: (RNAi) WBPaper00029258
- cdk-11.1: (RNAi) WBPaper00028381
- npp-2: (RNAi) WBPaper00029258
- bpr-1: (allele) WBPaper00024241
- fat-7: (RNAi) WBPaper00029195
- F53F4.25: (RNAi) WBPaper00024497
- C56A3.8: (RNAi) WBPaper00029258
- hsp-60: (RNAi) WBPaper00036019
- W04B5.5: (RNAi) WBPaper00029258
- ifd-2: (allele) WBPaper00004897
- mrps-9: (RNAi) WBPaper00024497; (RNAi) WBPaper00029258
- ndub-11: (RNAi) WBPaper00024497
- elt-1 (GATA-type domain-containing protein;Transcription factor elt-1): (RNAi) WBPaper00034714
- nol-14: (RNAi) WBPaper00024497; (RNAi) WBPaper00036019
- F56C11.5: (RNAi) WBPaper00056243
- R08C7.1: (RNAi) WBPaper00024497
- mec-8: (RNAi) WBPaper00028381
- sec-3: (RNAi) WBPaper00024200
- smut-1: (allele) WBPaper00026928
- snr-3: (RNAi) WBPaper00024497; (RNAi) WBPaper00029258
- his-32: (RNAi) WBPaper00024497
- him-4: (allele) WBPaper00000179; (RNAi) WBPaper00036019
- egg-3: (RNAi) WBPaper00024497
- tor-2 (Torsin): (RNAi) WBPaper00024200
- nemp-1: (allele) WBPaper00060284; (RNAi) WBPaper00027135
- C06A5.13: (allele) WBPaper00032351
- ckb-2: (RNAi) WBPaper00025177
- scyl-1: (RNAi) WBPaper00024200
- rfp-1: (RNAi) WBPaper00029258
- sex-1: (RNAi) WBPaper00027108; (RNAi) WBPaper00029258
- mdt-19: (RNAi) WBPaper00029258
- pgph-1: (RNAi) WBPaper00027108
- clec-1: (RNAi) WBPaper00029258
- unc-11: (RNAi) WBPaper00024200
- nol-16: (RNAi) WBPaper00024497; (RNAi) WBPaper00029258
- mes-3: (allele) WBPaper00001477
- ZC262.7: (RNAi) WBPaper00024200
- klf-3: (allele) WBPaper00039810; (RNAi) WBPaper00039810; (RNAi) WBPaper00036019
- rict-1: (allele) WBPaper00032936; (allele) WBPaper00032966
- rad-7: (allele) WBPaper00000565
- ula-1: (RNAi) WBPaper00024497; (RNAi) WBPaper00029258
- ell-1: (RNAi) WBPaper00040146
- cyp-33E2: (RNAi) WBPaper00048693
- pxn-2: (allele) WBPaper00037647
- mrpl-1: (allele) WBPaper00042060; (RNAi) WBPaper00024497; (RNAi) WBPaper00042060
- mrpl-48: (RNAi) WBPaper00024497
- F09A5.15: (allele) WBPaper00055896
- egl-44: (allele) WBPaper00001133
- arp-11: (RNAi) WBPaper00024497; (RNAi) WBPaper00029258
- tpxl-1: (RNAi) WBPaper00036019
- nob-1: (RNAi) WBPaper00027135
- unc-13: (allele) WB:WBVar00241694
- prpf-4: (RNAi) WBPaper00027135
- emg-1: (RNAi) WBPaper00024497
- subs-4: (RNAi) WBPaper00024497; (RNAi) WBPaper00029258
- F26E4.14: (RNAi) WBPaper00024497
- erh-1: (RNAi) WBPaper00024200
- csr-1: (RNAi) WBPaper00024497
- daf-8: (allele) WBPaper00035610
- swd-2.2: (RNAi) WBPaper00029258
- cogc-1: (allele) WBPaper00036735
- elb-1: (RNAi) WBPaper00024497; (RNAi) WBPaper00029258
- F56D1.17: (RNAi) WBPaper00024497
- ubc-18: (RNAi) WBPaper00005931
- eif-2Bbeta: (RNAi) WBPaper00029258
- sdz-28 (BTB domain-containing protein): (RNAi) WBPaper00024497
- pole-2: (RNAi) WBPaper00024497; (RNAi) WBPaper00029258
- snr-1: (RNAi) WBPaper00029258
- hcp-4: (RNAi) WBPaper00025177
- fzo-1: (allele) WBPaper00062487; (RNAi) WBPaper00031851
- Y23H5A.12: (allele) WBPaper00056900
- Y73B3B.1: (RNAi) WBPaper00024200
- F30A10.2: (RNAi) WBPaper00024497
- cnt-2: (RNAi) WBPaper00024497
- pdi-2: (RNAi) WBPaper00044826
- stim-1 (Stromal interaction molecule 1): (RNAi) WBPaper00028479
- F36A2.7: (RNAi) WBPaper00024497
- phip-1: (RNAi) WBPaper00024497
- C50F4.6: (RNAi) WBPaper00029258
- mab-31: (allele) WBPaper00036735; (RNAi) WBPaper00036735
- esyt-2: (RNAi) WBPaper00024200
- sec-23: (RNAi) WBPaper00006236; (RNAi) WBPaper00024200
- gut-2: (RNAi) WBPaper00047010
- gro-1: (RNAi) WBPaper00027135
- T01H3.2: (RNAi) WBPaper00029258
- mrpl-28: (RNAi) WBPaper00024497
- tmem-131: (RNAi) WBPaper00027135
- hsp-6: (allele) WBPaper00056290; (RNAi) WBPaper00028954
- let-526: (RNAi) WBPaper00029258
- cdk-9: (RNAi) WBPaper00024497
- T19B10.2: (RNAi) WBPaper00029258
- nas-7: (RNAi) WBPaper00029258
- sin-3: (allele) WBPaper00055902
- ckb-3: (RNAi) WBPaper00025177
- F23B12.7: (RNAi) WBPaper00024497
- unc-94: (allele) WBPaper00032351
- nol-9: (RNAi) WBPaper00024497
- rskn-2: (RNAi) WBPaper00029258
- F36G9.3: (RNAi) WBPaper00024497
- pgph-2: (RNAi) WBPaper00027108
- plst-1: (RNAi) WBPaper00024200
- ndk-1: (RNAi) WBPaper00027108; (RNAi) WBPaper00029258
- vtip-1 (Vha Twelve Interacting Protein): (RNAi) WBPaper00027135
- ddx-10: (RNAi) WBPaper00024497; (RNAi) WBPaper00029258
- K04G7.1: (RNAi) WBPaper00024497
- rsp-2: (RNAi) WBPaper00004261
- ftn-2: (allele) WBPaper00024456
- ceh-2: (allele) WBPaper00005973
- imb-1: (RNAi) WBPaper00005637
- san-1: (RNAi) WBPaper00029258
- elo-2: (RNAi) WBPaper00005728
- W07E6.5: (RNAi) WBPaper00060738
- dcap-2: (allele) WBPaper00047010
- htp-3: (RNAi) WBPaper00024497
- chc-1: (RNAi) WBPaper00024200
- adr-1: (RNAi) WBPaper00024497
- K03B4.1 (Seryl-tRNA synthetase): (RNAi) WBPaper00029258
- T07F8.4: (RNAi) WBPaper00029258
- ZK1248.11: (RNAi) WBPaper00024497; (RNAi) WBPaper00029258
- eaf-1: (RNAi) WBPaper00040146
- mir-250: (allele) WBPaper00055896
- mir-51: (allele) WBPaper00055896
- bre-3 (Beta-1,4-mannosyltransferase bre-3): (allele) WBPaper00028852; (RNAi) WBPaper00025177
- mpst-1: (allele) WBPaper00044324
- cls-1: (RNAi) WBPaper00004951; (RNAi) WBPaper00024200
- rpl-36A: (RNAi) WBPaper00029258
- T08B1.1: (RNAi) WBPaper00024497
- hum-8 (Myosin motor domain-containing protein): (RNAi) WBPaper00024200
- xpo-2: (RNAi) WBPaper00024497
- helq-1: (allele) WBPaper00031868; (RNAi) WBPaper00036019
- rha-2: (RNAi) WBPaper00024497; (RNAi) WBPaper00029258
- par-4 (Serine/threonine-protein kinase par-4): (allele) WBPaper00032251
- peb-1: (RNAi) WBPaper00027135
- sucl-2: (RNAi) WBPaper00028381
- cytb-5.2: (RNAi) WBPaper00024497
- C16A3.5: (RNAi) WBPaper00024497
- ttx-3: (RNAi) WBPaper00027108
- F54H5.11: (allele) WBPaper00039810
- C27F2.10: (RNAi) WBPaper00027135
- leo-1 (RNA polymerase-associated protein LEO1): (RNAi) WBPaper00029258
- cox-6C: (RNAi) WBPaper00024497; (RNAi) WBPaper00029258
- lron-9: (RNAi) WBPaper00029258
- enpl-1 (Endoplasmin homolog): (RNAi) WBPaper00024200
- wbp-2: (RNAi) WBPaper00029258
- sams-5 (putative S-adenosylmethionine synthase 5): (RNAi) WBPaper00029258
- tfg-1: (RNAi) WBPaper00024497
- ant-1.3: (RNAi) WBPaper00029258
- M106.6: (RNAi) WBPaper00024497
- F22F7.2: (RNAi) WBPaper00024200
- ran-1: (RNAi) WBPaper00005637
- dhs-21: (RNAi) WBPaper00038308
- Y38E10A.24: (RNAi) WBPaper00029258
- lsm-3: (allele) WBPaper00047010; (RNAi) WBPaper00047010
- isy-1: (RNAi) WBPaper00024497
- nhr-61: (RNAi) WBPaper00024497; (RNAi) WBPaper00036019
- bud-13: (RNAi) WBPaper00029258
- sap-49: (RNAi) WBPaper00029258
- lpd-2 (LiPid Depleted): (RNAi) WBPaper00027135
- R02F2.7: (RNAi) WBPaper00024497; (RNAi) WBPaper00029258; (RNAi) WBPaper00036019
- ath-1: (RNAi) WBPaper00024497
- cka-2: (RNAi) WBPaper00025177
- ten-1: (RNAi) WBPaper00025239
- egl-27 (Egg-laying defective protein 27;GATA-type domain-containing protein): (RNAi) WBPaper00027108; (RNAi) WBPaper00027135; (RNAi) WBPaper00028381
- C06H2.7: (allele) WBPaper00036214
- myo-1: (RNAi) WBPaper00026635
- ntl-2.1: (RNAi) WBPaper00024497; (RNAi) WBPaper00029258
- dcn-1: (RNAi) WBPaper00029258
- nuo-1: (RNAi) WBPaper00024497
- csc-1: (RNAi) WBPaper00029258
- ZK1127.4: (RNAi) WBPaper00024497; (RNAi) WBPaper00029258
- hipr-1: (RNAi) WBPaper00031088
- unc-105 (Degenerin-like protein unc-105): (allele) WBPaper00000914
- lsm-6: (RNAi) WBPaper00047010
- Y71H2B.12: (RNAi) WBPaper00029258
- rps-27A: (RNAi) WBPaper00024497
- ndg-4: (RNAi) WBPaper00027135
- H06I04.8: (RNAi) WBPaper00024497
- rad-51: (RNAi) WBPaper00005134; (RNAi) WBPaper00003358
- mdf-2: (RNAi) WBPaper00003830
- kin-20: (RNAi) WBPaper00026635
- mccc-2 (putative methylcrotonoyl-CoA carboxylase beta chain, mitochondrial): (RNAi) WBPaper00024497
- skr-7 (Skp1-related protein): (RNAi) WBPaper00029258
- gdi-1: (RNAi) WBPaper00024200
- ntc-1: (allele) WBPaper00053007
- ccnk-1: (RNAi) WBPaper00005736
- syx-5: (RNAi) WBPaper00029258
- prx-5: (RNAi) WBPaper00029258; (RNAi) WBPaper00005877
- F23F1.5: (RNAi) WBPaper00029258
- prp-38 (Pre-mRNA-splicing factor 38): (RNAi) WBPaper00024497
- lpd-9 (LiPid Depleted): (RNAi) WBPaper00029258
- ubc-20: (RNAi) WBPaper00027135
- C48B6.2: (RNAi) WBPaper00024497; (RNAi) WBPaper00029258
- dxbp-1: (RNAi) WBPaper00029258
- F26D10.24: (RNAi) WBPaper00026635
- pafo-1: (RNAi) WBPaper00024497
- bli-5: (RNAi) WBPaper00027108
- pqn-41: (RNAi) WBPaper00027135
- sftb-1: (allele) WBPaper00058725
- fdps-1: (RNAi) WBPaper00024497
- him-5: (allele) WBPaper00000179
- vab-10: (allele) WBPaper00040080; (RNAi) WBPaper00024200; (RNAi) WBPaper00036019
- dvc-1 (DNA-dependent metalloprotease dvc-1): (allele) WBPaper00041617; (RNAi) WBPaper00041617
- sre-44: (RNAi) WBPaper00024497
- car-1: (RNAi) WBPaper00026857
- ptc-1: (RNAi) WBPaper00024200
- npr-3: (RNAi) WBPaper00029258
- klp-3: (RNAi) WBPaper00002848; (RNAi) WBPaper00024200
- gmpr-1: (RNAi) WBPaper00029258
- sma-6: (allele) WBPaper00025090
- sqv-6: (RNAi) WBPaper00026630
- nra-4: (allele) WBPaper00034730
- ifbp-1: (RNAi) WBPaper00029258
- drp-1: (RNAi) WBPaper00031851; (RNAi) WBPaper00024200
- nduf-6: (RNAi) WBPaper00029258
- cbp-3: (RNAi) WBPaper00029258
- F19B6.1: (RNAi) WBPaper00036019
- gyg-1: (RNAi) WBPaper00024497
- xpf-1: (allele) WBPaper00000179
- mtl-2: (allele) WBPaper00028866; (RNAi) WBPaper00024351
- gtsf-1: (allele) WBPaper00054528
- hmg-1.2: (allele) WBPaper00003453; (RNAi) WBPaper00024497; (RNAi) WBPaper00027135
- acs-4 (long-chain-fatty-acid--CoA ligase): (RNAi) WBPaper00024497; (RNAi) WBPaper00028381
- sdn-1: (allele) WBPaper00026825
- plc-1: (allele) WBPaper00042394; (allele) WB:WBVar00249782; (RNAi) WBPaper00024307
- dyf-13: (allele) WBPaper00002087
- mrps-12: (RNAi) WBPaper00029258
- sgt-1: (RNAi) WBPaper00029258
- Y77E11A.7: (RNAi) WBPaper00024497
- madf-11: (RNAi) WBPaper00006194
- hsp-3 (Heat shock 70 kDa protein C): (RNAi) WBPaper00024200
- cpsf-1: (RNAi) WBPaper00029258
- sams-1: (allele) WBPaper00044822
- kbp-4: (RNAi) WBPaper00029258
- eif-2Bdelta: (RNAi) WBPaper00032136
- skr-10 (Skp1-related protein): (RNAi) WBPaper00029258
- gen-1: (RNAi) WBPaper00024497; (RNAi) WBPaper00029258
- mir-8193: (RNAi) WBPaper00029258
- T27C4.7: (RNAi) WBPaper00029258
- syf-1: (RNAi) WBPaper00029258
- dre-1: (RNAi) WBPaper00024497
- apa-2: (RNAi) WBPaper00036377
- cdt-1: (RNAi) WBPaper00029258
- dna-2: (RNAi) WBPaper00005745
- prdx-2: (allele) WBPaper00032399
- mrps-5: (RNAi) WBPaper00024497
- prp-8: (allele) WBPaper00059062
- ada-2: (RNAi) WBPaper00036377; (RNAi) WBPaper00047010
- air-2: (RNAi) WBPaper00024497; (RNAi) WBPaper00024200
- mlt-10: (allele) WBPaper00036066
- cgt-1: (RNAi) WBPaper00025177; (RNAi) WBPaper00045573
- vps-26: (RNAi) WBPaper00027355
- prg-2: (allele) WBPaper00031962
- kin-10: (RNAi) WBPaper00024497; (RNAi) WBPaper00029258
- F49E10.2: (RNAi) WBPaper00024497
- ima-3: (RNAi) WBPaper00005637
- exos-4.1: (RNAi) WBPaper00024497; (RNAi) WBPaper00024877
- drh-3: (RNAi) WBPaper00031021
- prde-1: (allele) WBPaper00045062
- pgph-3: (RNAi) WBPaper00027108
- btbz-2 (BTB domain-containing protein): (RNAi) WBPaper00024497
- tag-273: (RNAi) WBPaper00024497
- eef-1B.1 (putative elongation factor 1-beta/1-delta 1): (RNAi) WBPaper00039783
- nhr-6: (RNAi) WBPaper00027135; (RNAi) WBPaper00031349
- par-1: (allele) WBPaper00032251; (RNAi) WBPaper00032251
- aco-1: (allele) WBPaper00024456
- F48A9.6 (ncRNA): (RNAi) WBPaper00024497
- srw-44: (RNAi) WBPaper00029258
- F54C9.9: (RNAi) WBPaper00036019
- old-2: (allele) WB:WBVar00249977
- sao-1: (allele) WBPaper00040544
- fahd-1: (allele) WBPaper00048422; (RNAi) WBPaper00029258
- let-754: (RNAi) WBPaper00029258
- glp-1: (RNAi) WBPaper00028381
- mrpl-47: (RNAi) WBPaper00024497
- cul-1: (RNAi) WBPaper00024497; (RNAi) WBPaper00024200
- emc-6: (allele) WBPaper00042060; (RNAi) WBPaper00024497; (RNAi) WBPaper00042060
- frh-1: (RNAi) WBPaper00035867; (RNAi) WBPaper00028282; (RNAi) WBPaper00041842
- Y47G6A.14: (RNAi) WBPaper00035659
- rrp-8 (Ribosomal RNA-processing protein 8): (RNAi) WBPaper00024497
- ckr-1: (RNAi) WBPaper00024497
- W09D6.4 (uncharacterized protein): (RNAi) WBPaper00029258
- rpl-23A.2: (RNAi) WBPaper00028381
- osg-1: (RNAi) WBPaper00027135
- cog-1: (allele) WBPaper00005610
- tbx-8: (RNAi) WBPaper00028381
- C46C2.3: (RNAi) WBPaper00056243
- pigv-1: (RNAi) WBPaper00029258
- him-1: (allele) WBPaper00000179
- cnx-1: (allele) WBPaper00026928
- nstp-3: (RNAi) WBPaper00029258
- linc-6: (allele) WBPaper00060185
- sbp-1: (RNAi) WBPaper00024497; (RNAi) WBPaper00029258
- vps-16: (RNAi) WBPaper00029258
- let-363 (Target of rapamycin homolog): (RNAi) WBPaper00024423; (RNAi) WBPaper00006252
- mex-5: (RNAi) WBPaper00024497
- gna-2: (RNAi) WBPaper00029258
- unc-37: (RNAi) WBPaper00029258
- spv-1: (RNAi) WBPaper00024497; (RNAi) WBPaper00046120
- lsy-2: (RNAi) WBPaper00029258
- cya-1: (RNAi) WBPaper00024497
- ran-5: (RNAi) WBPaper00029258
- rpl-18: (RNAi) WBPaper00024497
- acs-17: (RNAi) WBPaper00028381
- paqr-2: (allele) WBPaper00039827; (RNAi) WBPaper00029258
- spop-1: (RNAi) WBPaper00024497
- hlh-6: (allele) WBPaper00032277
- F37A4.6: (RNAi) WBPaper00029258
- ubl-5: (RNAi) WBPaper00027723
- dnsn-1: (RNAi) WBPaper00029258
- rege-1: (allele) WB:WBVar02147367
- Y47G6A.36: (RNAi) WBPaper00035659
- Y18D10A.23 (Amino acid transporter transmembrane domain-containing protein): (RNAi) WBPaper00029258
- ife-1: (RNAi) WBPaper00004940
- crls-1: (allele) WBPaper00040537
- div-1 (DNA polymerase alpha subunit B): (RNAi) WBPaper00029258
- sur-6: (RNAi) WBPaper00027135
- qua-1: (RNAi) WBPaper00027135
- gsp-4: (RNAi) WBPaper00005831
- tsr-2: (RNAi) WBPaper00036019
- fnta-1: (RNAi) WBPaper00029258
- fkb-6: (RNAi) WBPaper00030836
- him-7: (allele) WBPaper00000179
- cfim-1 (Cleavage and polyadenylation specificity factor subunit 5): (RNAi) WBPaper00029258
- pdk-1: (allele) WBPaper00003568
- lag-1: (RNAi) WBPaper00024497
- copb-1: (RNAi) WBPaper00024200
- rae-1: (RNAi) WBPaper00024497
- swsn-6: (RNAi) WBPaper00024200
- paqr-3: (allele) WBPaper00039827
- F56C9.12: (RNAi) WBPaper00029258
- byn-1 (Cell adhesion protein byn-1): (RNAi) WBPaper00036019
- snx-3: (allele) WBPaper00053421
- cpb-1: (RNAi) WBPaper00026857
- flap-1: (RNAi) WBPaper00029258
- lin-12: (allele) WBPaper00000762; (RNAi) WBPaper00028381
- dpy-23: (RNAi) WBPaper00024200
- cka-1: (RNAi) WBPaper00025177
- zfp-1: (RNAi) WBPaper00027634
- D2096.6 (DUF5346 domain-containing protein): (RNAi) WBPaper00029258
- cls-2 (Protein CLASP-2;TOG domain-containing protein): (RNAi) WBPaper00024200
- ncr-2: (allele) WBPaper00031897
- mir-55: (allele) WBPaper00055896
- W03F9.1: (RNAi) WBPaper00024497
- uba-1 (E1 ubiquitin-activating enzyme): (RNAi) WBPaper00005337
- lfe-2: (allele) WBPaper00042394; (allele) WBPaper00053313
- unc-120: (RNAi) WBPaper00029258; (RNAi) WBPaper00028381
- sam-10: (RNAi) WBPaper00027108
- patr-1: (RNAi) WBPaper00024497; (RNAi) WBPaper00029258
- sma-1: (RNAi) WBPaper00027108
- C33D9.13: (RNAi) WBPaper00024200
- alh-3: (allele) WBPaper00055896
- mcd-1: (RNAi) WBPaper00029258
- sdz-24: (RNAi) WBPaper00029258
- crt-1 (Calreticulin): (allele) WBPaper00026928; (RNAi) WBPaper00024200; (RNAi) WBPaper00046120
- mrps-27: (RNAi) WBPaper00024497
- lsm-1: (allele) WBPaper00047010; (RNAi) WBPaper00029258; (RNAi) WBPaper00047010
- psf-3: (RNAi) WBPaper00024497
- ham-3 (SWI/SNF chromatin-remodeling accessory subunit 1): (RNAi) WBPaper00029258
- sym-1: (RNAi) WBPaper00028381
- K07E12.10: (allele) WB:WBVar00091423
- clpf-1 (Clp1 C-terminal domain-containing protein;Protein clpf-1): (RNAi) WBPaper00024497; (RNAi) WBPaper00029258
- skn-1: (allele) WBPaper00049017; (RNAi) WBPaper00029258
- ash-2: (allele) WBPaper00038409; (RNAi) WBPaper00029258
- clk-9: (allele) WBPaper00036073
- col-48: (RNAi) WBPaper00024497; (RNAi) WBPaper00029258; (RNAi) WBPaper00024200
- tct-1: (RNAi) WBPaper00024497; (RNAi) WBPaper00029258; (RNAi) WBPaper00032999
- tpk-1 (thiamine pyrophosphokinase 1): (allele) WBPaper00036073
- mdh-2: (RNAi) WBPaper00024497
- K01G5.13: (allele) WBPaper00038257
- F25H2.14: (RNAi) WBPaper00024497; (RNAi) WBPaper00029258
- smk-1: (RNAi) WBPaper00029258
- eri-3: (allele) WBPaper00035199
- mrg-1 (Mortality factor related protein 1): (allele) WBPaper00040569; (RNAi) WBPaper00040569
- T09A5.5: (RNAi) WBPaper00024497
- Y48G1C.8: (RNAi) WBPaper00024497
- pgrn-1: (allele) WBPaper00038205
- hpo-18: (RNAi) WBPaper00029258
- ehbp-1: (RNAi) WBPaper00029258; (RNAi) WBPaper00036404
- ostb-1: (RNAi) WBPaper00024497
- cyc-1: (RNAi) WBPaper00056243
- ptr-4: (RNAi) WBPaper00027135
- lbp-5: (allele) WB:WBVar00250597
- abi-1: (RNAi) WBPaper00029258
- cox-7C: (RNAi) WBPaper00024497
- gon-14: (RNAi) WBPaper00029258
- gad-1: (RNAi) WBPaper00024497
- C32F10.4: (RNAi) WBPaper00024497
- csn-5: (RNAi) WBPaper00029258
- rab-8: (RNAi) WBPaper00028381
- par-6 (Partitioning defective protein 6): (RNAi) WBPaper00029258
- erd-2.1: (RNAi) WBPaper00028381
- F55F8.2: (RNAi) WBPaper00024497
- C25H3.7: (RNAi) WBPaper00024497; (RNAi) WBPaper00029258
- nuo-6: (RNAi) WBPaper00029258
- sld-2: (RNAi) WBPaper00029258
- comt-1: (RNAi) WBPaper00025177
- plk-2: (RNAi) WBPaper00024497
- T10B5.3: (RNAi) WBPaper00024497; (RNAi) WBPaper00029258
- ppfr-4: (RNAi) WBPaper00024497; (RNAi) WBPaper00029258
- pold-2: (RNAi) WBPaper00036019
- dld-1: (RNAi) WBPaper00024497
- appg-1: (RNAi) WBPaper00024497; (RNAi) WBPaper00029258
- inx-16: (allele) WB:WBVar00250573
- xpa-1: (allele) WBPaper00031296
- arx-3: (RNAi) WBPaper00029258
- lsy-12: (allele) WBPaper00030973
- uncp-18: (allele) WB:WBVar00249569
- ntl-3: (RNAi) WBPaper00029258
- let-23: (allele) WBPaper00002375
- unc-44: (RNAi) WBPaper00024200
- vars-1 (valine--tRNA ligase): (RNAi) WBPaper00024497
- mir-8205: (RNAi) WBPaper00029258
- sdhb-1 (Succinate dehydrogenase): (RNAi) WBPaper00024497; (RNAi) WBPaper00029258
- gsp-3 (Serine/threonine-protein phosphatase PP1-gamma): (RNAi) WBPaper00005831
- cab-1: (RNAi) WBPaper00029258
- hut-1: (allele) WBPaper00032977
- mrps-18B (28S ribosomal protein S18-2, mitochondrial): (RNAi) WBPaper00029258
- ckc-1: (RNAi) WBPaper00025177
- copa-1: (RNAi) WBPaper00024200
- vps-37: (RNAi) WBPaper00029258
- vav-1 (Protein vav;Protein vav-1): (allele) WBPaper00026850
- tbx-9: (RNAi) WBPaper00028381
- prmt-1: (RNAi) WBPaper00024497; (RNAi) WBPaper00027108
- mlt-9: (RNAi) WBPaper00024497
- F01G4.6: (RNAi) WBPaper00024497
- dpsm-1 (MATH domain-containing protein): (RNAi) WBPaper00029258
- sod-3: (RNAi) WBPaper00006232
- skr-15: (RNAi) WBPaper00005736
- gdh-1: (RNAi) WBPaper00024497; (RNAi) WBPaper00029258
- egl-50: (allele) WBPaper00001133
- F27C1.3: (RNAi) WBPaper00036019
- mir-1832.1: (RNAi) WBPaper00029258
- nhr-60: (RNAi) WBPaper00030774
- ndub-2: (RNAi) WBPaper00024497
- ife-3: (RNAi) WBPaper00024497
- K07G6.1: (RNAi) WBPaper00029258
- imp-2: (RNAi) WBPaper00024497; (RNAi) WBPaper00024460
- ntr-1: (allele) WBPaper00053007
- Y59A8A.8: (RNAi) WBPaper00029258
- E01A2.11: (RNAi) WBPaper00066060
- utx-1: (RNAi) WBPaper00027108; (RNAi) WBPaper00041072
- ceh-18: (RNAi) WBPaper00027108
- rad-4: (allele) WBPaper00000565
- hrpl-1 (RRM domain-containing protein): (RNAi) WBPaper00024497
- act-1: (RNAi) WBPaper00024200
- adsl-1 (Adenylosuccinate lyase): (RNAi) WBPaper00029258
- F09C6.10: (RNAi) WBPaper00024497
- 21ur-466: (allele) WBPaper00039827
- cyb-1: (RNAi) WBPaper00024497
- lsm-8: (RNAi) WBPaper00047010
- C53D5.5: (RNAi) WBPaper00024497
- ndub-6: (RNAi) WBPaper00024497
- W01C8.5: (RNAi) WBPaper00024497
- sli-3: (allele) WBPaper00028495
- phb-1 (Mitochondrial prohibitin complex protein 1): (RNAi) WBPaper00006039
- impt-1: (allele) WBPaper00050240
- mlt-2 (ANK_REP_REGION domain-containing protein): (RNAi) WBPaper00029258
- gst-25 (Glutathione S-transferase): (RNAi) WBPaper00029258
- ttx-7: (allele) WBPaper00028886
- T28D6.5: (RNAi) WBPaper00029258
- C09F9.2: (RNAi) WBPaper00029258
- rba-1: (RNAi) WBPaper00028381
- cbp-2 (histone acetyltransferase): (RNAi) WBPaper00024497; (RNAi) WBPaper00029258
- mac-1: (RNAi) WBPaper00024497
- smo-1: (RNAi) WBPaper00024497
- nud-1: (RNAi) WBPaper00024497; (RNAi) WBPaper00024200
- R09B5.11: (RNAi) WBPaper00024200
- F57B10.8: (RNAi) WBPaper00029258
- dnj-21: (RNAi) WBPaper00029258
- wdr-46: (RNAi) WBPaper00036019
- sup-35: (RNAi) WBPaper00029258
- rpb-12: (RNAi) WBPaper00029258
- memi-3 (MEiosis-to-MItosis transition associated): (RNAi) WBPaper00024497
- folt-1: (allele) WBPaper00036214
- frpr-10: (RNAi) WBPaper00024497
- rps-10 (Plectin/eS10 N-terminal domain-containing protein): (RNAi) WBPaper00024497
- mev-1: (allele) WBPaper00034705
- taf-1: (RNAi) WBPaper00029258
- ser-3: (RNAi) WBPaper00028762; (RNAi) WBPaper00029258
- ced-10: (RNAi) WBPaper00029258
- sec-10 (Exocyst complex component 5): (RNAi) WBPaper00029258
